# neurohypophyseal hormone activity

Organism: Gallus gallus
Source: Gene Ontology annotations
Aspect: molecular function
Evidence codes: IEA electronic annotation

The action characteristic of a neurohypophyseal hormone, any of a family of structurally and functionally related nonapeptides that are synthesized as part of a larger precursor molecule comprising a signal peptide, the nonapeptide hormone, and a neurophysin.

Genes annotated directly (2):
- AVP (arginine vasopressin): enables, IEA
- OXT (oxytocin/neurophysin I prepropeptide): enables, IEA

Identifier: GO:0005185
Synonyms: neurohypophysial hormone activity
Parent terms: is a neuropeptide hormone activity
